Disease: dentatorubral-pallidoluysian atrophy
Species: Xenopus laevis
Database: Alliance of Genome Resources disease annotations
Description: An autosomal dominant cerebellar ataxia that has material basis in expansion of CAG triplet repeats (glutamine) encoding a polyglutamine tract in the atrophin-1 protein.
Identifier: DOID:0060162
Synonyms: ataxia, chorea, seizures, and dementia; DRPLA; Haw River syndrome; HRS; myoclonic epilepsy with choreoathetosis; Naito Oyanagi disease
Parent terms: is a autosomal dominant cerebellar ataxia; is a progressive myoclonus epilepsy
Evidence codes: IEA electronic annotation

Associated genes (2):
- atn1.L (atrophin 1 L homeolog): implicated via orthology, IEA based on ATN1 (Hsa)
- atn1.S (atrophin 1 S homeolog): implicated via orthology, IEA based on ATN1 (Hsa)
